ECI2
Homo sapiens, Enrichr library BioPlex 2017

Set type: proteins that physically interact with the named protein or belong to its complex
Resource: http://bioplex.hms.harvard.edu/

Genes (10):
DBNL, ECH1, FBXL5, KANSL1, MAP7D2, PDGFD, PDZK1, PRIMPOL, TRAF1, ZNF286A
